microRNA set: 8-oxo-7,8-dihydroguanine DNA N-glycosylase activity (GO:0034039)
Species: Homo sapiens
Database: miEAA, GO Annotations indirect mature

microRNAs (16):
- hsa-miR-1178-5p
- hsa-miR-1260b
- hsa-miR-1266-5p
- hsa-miR-149-3p
- hsa-miR-3664-3p
- hsa-miR-4320
- hsa-miR-4518
- hsa-miR-4637
- hsa-miR-4728-5p
- hsa-miR-5092
- hsa-miR-615-3p
- hsa-miR-6783-5p
- hsa-miR-6785-5p
- hsa-miR-6824-5p
- hsa-miR-6825-5p
- hsa-miR-6883-5p
